Gene set: chromophobe adenocarcinoma
Species: Homo sapiens
Database: Harmonizome dataset DISEASES Text-mining Gene-Disease Association Evidence Scores
Description: A renal cell carcinoma that has_material_basis_in chromophobe cell that appear pale when viewed under microscope, but that are larger and display different features than clear cells. (Human Disease Ontology, DOID_4471)
Set type: disease
Association: gene-disease associations from automated text-mining of biomedical literature
Measurement: association by text-mining

Genes (33):
- FLCN (folliculin)
- ZFP42 (ZFP42 zinc finger protein)
- C1orf174 (chromosome 1 open reading frame 174)
- ROS1 (ROS proto-oncogene 1, receptor tyrosine kinase)
- FH (fumarate hydratase)
- S100A1 (S100 calcium binding protein A1)
- KRT7 (keratin 7)
- SLC16A1 (solute carrier family 16 member 1)
- PVALB (parvalbumin)
- PRCC (proline rich mitotic checkpoint control factor)
- BNIP3 (BCL2 interacting protein 3)
- MET (MET proto-oncogene, receptor tyrosine kinase)
- AMACR (alpha-methylacyl-CoA racemase)
- VHL (von Hippel-Lindau tumor suppressor)
- EPCAM (epithelial cell adhesion molecule)
- VEGFA (vascular endothelial growth factor A)
- KIT (KIT proto-oncogene, receptor tyrosine kinase)
- VIM (vimentin)
- CALB1 (calbindin 1)
- CA9 (carbonic anhydrase 9)
- NCAM1 (neural cell adhesion molecule 1)
- MIR21 (microRNA 21)
- CALB2 (calbindin 2)
- PKLR (pyruvate kinase L/R)
- EDNRA (endothelin receptor type A)
- PKM (pyruvate kinase M1/2)
- SLC2A1 (solute carrier family 2 member 1)
- PDPN (podoplanin)
- ZNF135 (zinc finger protein 135)
- CCND1 (cyclin D1)
- KRT20 (keratin 20)
- B3GAT1 (beta-1,3-glucuronyltransferase 1)
- TGFB1 (transforming growth factor beta 1)
